microRNA set: Pathways in cancer
Species: Mus musculus
Database: miEAA, KEGG mature

microRNAs (469):
mmu-miR-34c-5p, mmu-miR-3470b, mmu-miR-346-3p, mmu-miR-741-3p, mmu-miR-466q, mmu-miR-203-3p, mmu-miR-26b-5p, mmu-miR-29c-3p, mmu-miR-188-5p, mmu-miR-1906, mmu-miR-340-5p, mmu-miR-1896, mmu-miR-3473c, mmu-miR-122-5p, mmu-miR-486a-5p, mmu-miR-425-5p, mmu-miR-466n-5p, mmu-miR-3100-5p, mmu-miR-675-3p, mmu-miR-1197-3p, mmu-miR-23b-3p, mmu-miR-146a-5p, mmu-miR-3063-3p, mmu-miR-3098-3p, mmu-miR-466o-3p,
mmu-miR-1199-5p, mmu-miR-129-5p, mmu-miR-20b-5p, mmu-miR-669c-3p, mmu-miR-692, mmu-miR-15a-5p, mmu-miR-761, mmu-miR-878-5p, mmu-miR-687, mmu-miR-376b-3p, mmu-miR-1953, mmu-miR-7a-5p, mmu-miR-742-3p, mmu-miR-541-5p, mmu-miR-883b-3p, mmu-miR-1934-5p, mmu-miR-34b-5p, mmu-miR-760-5p, mmu-miR-344d-3p, mmu-miR-101b-3p, mmu-miR-1907, mmu-miR-3475-3p, mmu-miR-706, mmu-miR-361-5p, mmu-miR-351-5p,
mmu-miR-25-3p, mmu-miR-27a-3p, mmu-miR-196a-5p, mmu-miR-3074-2-3p, mmu-miR-362-5p, mmu-let-7d-5p, mmu-miR-182-5p, mmu-miR-712-5p, mmu-miR-134-5p, mmu-miR-669g, mmu-miR-1955-3p, mmu-miR-384-5p, mmu-miR-221-3p, mmu-miR-92b-3p, mmu-miR-31-5p, mmu-miR-346-5p, mmu-miR-501-3p, mmu-miR-568, mmu-miR-3082-5p, mmu-miR-7b-5p, mmu-miR-1903, mmu-miR-466m-3p, mmu-miR-140-3p, mmu-miR-199a-5p, mmu-miR-5133,
mmu-miR-669a-3-3p, mmu-miR-3100-3p, mmu-miR-1264-3p, mmu-miR-3057-3p, mmu-miR-141-3p, mmu-miR-344f-3p, mmu-miR-125b-2-3p, mmu-miR-3072-3p, mmu-miR-488-3p, mmu-miR-669m-5p, mmu-miR-669e-5p, mmu-miR-1983, mmu-let-7e-5p, mmu-miR-3088-3p, mmu-miR-344c-3p, mmu-miR-467b-5p, mmu-miR-3965, mmu-miR-497a-5p, mmu-miR-23a-3p, mmu-miR-3059-5p, mmu-miR-547-3p, mmu-miR-3082-3p, mmu-miR-883a-3p, mmu-miR-1971, mmu-miR-370-3p,
mmu-miR-3075-5p, mmu-miR-703, mmu-miR-363-5p, mmu-miR-126a-5p, mmu-miR-615-5p, mmu-miR-34a-5p, mmu-miR-148b-3p, mmu-miR-3064-5p, mmu-miR-5116, mmu-miR-338-3p, mmu-miR-471-3p, mmu-miR-449a-5p, mmu-miR-301a-3p, mmu-miR-666-3p, mmu-miR-495-3p, mmu-miR-188-3p, mmu-miR-206-3p, mmu-miR-467g, mmu-miR-322-5p, mmu-miR-489-3p, mmu-miR-199a-3p, mmu-miR-466p-3p, mmu-miR-377-3p, mmu-miR-1188-5p, mmu-miR-3963,
mmu-miR-3071-5p, mmu-miR-683, mmu-miR-1941-5p, mmu-miR-669f-3p, mmu-miR-450b-5p, mmu-miR-539-3p, mmu-miR-758-3p, mmu-miR-344e-3p, mmu-miR-344-3p, mmu-miR-378b, mmu-miR-350-3p, mmu-miR-466f-5p, mmu-miR-27b-3p, mmu-miR-187-3p, mmu-miR-105, mmu-miR-208a-5p, mmu-miR-329-3p, mmu-miR-375-3p, mmu-miR-139-5p, mmu-miR-544-5p, mmu-miR-17-3p, mmu-miR-590-5p, mmu-miR-128-3p, mmu-miR-200b-3p, mmu-miR-363-3p,
mmu-miR-324-5p, mmu-miR-690, mmu-miR-193a-3p, mmu-miR-144-3p, mmu-miR-694, mmu-miR-3106-5p, mmu-miR-697, mmu-miR-335-3p, mmu-miR-466b-3p, mmu-miR-302a-3p, mmu-miR-330-5p, mmu-miR-466e-5p, mmu-miR-3057-5p, mmu-miR-467a-5p, mmu-miR-5113, mmu-miR-3086-3p, mmu-miR-184-3p, mmu-miR-27a-5p, mmu-miR-3971, mmu-miR-410-3p, mmu-miR-92a-3p, mmu-miR-1981-5p, mmu-miR-214-3p, mmu-miR-136-5p, mmu-miR-3473a,
mmu-miR-103-3p, mmu-miR-466h-5p, mmu-miR-124-5p, mmu-miR-466k, mmu-miR-10b-5p, mmu-miR-149-5p, mmu-miR-224-5p, mmu-miR-204-5p, mmu-miR-3085-3p, mmu-miR-667-3p, mmu-miR-5101, mmu-miR-154-5p, mmu-miR-30c-5p, mmu-miR-412-3p, mmu-miR-590-3p, mmu-miR-292a-5p, mmu-miR-3473d, mmu-miR-501-5p, mmu-miR-669m-3p, mmu-miR-466c-3p, mmu-miR-709, mmu-miR-1892, mmu-miR-3572-3p, mmu-miR-342-5p, mmu-miR-143-3p,
mmu-miR-3077-3p, mmu-miR-448-3p, mmu-miR-877-5p, mmu-miR-451a, mmu-miR-194-5p, mmu-miR-181d-5p, mmu-miR-1933-3p, mmu-miR-1949, mmu-miR-1195, mmu-miR-669o-3p, mmu-miR-1961, mmu-miR-873a-5p, mmu-let-7c-5p, mmu-miR-101a-3p, mmu-miR-29b-2-5p, mmu-miR-804, mmu-miR-3090-3p, mmu-miR-30a-5p, mmu-miR-1251-5p, mmu-miR-93-5p, mmu-miR-695, mmu-miR-1839-5p, mmu-miR-30e-5p, mmu-miR-106b-5p, mmu-miR-883a-5p,
mmu-miR-125b-5p, mmu-miR-503-5p, mmu-miR-669a-3p, mmu-miR-22-3p, mmu-miR-654-3p, mmu-miR-324-3p, mmu-miR-3113-5p, mmu-miR-452-5p, mmu-miR-1960, mmu-miR-551b-3p, mmu-miR-207, mmu-miR-362-3p, mmu-miR-546, mmu-miR-384-3p, mmu-miR-466a-3p, mmu-miR-193b-3p, mmu-miR-23b-5p, mmu-miR-145a-5p, mmu-miR-429-3p, mmu-miR-216b-5p, mmu-miR-320-3p, mmu-miR-199b-3p, mmu-miR-466l-5p, mmu-miR-434-3p, mmu-miR-130b-3p,
mmu-miR-504-5p, mmu-miR-7a-2-3p, mmu-miR-378a-3p, mmu-miR-202-3p, mmu-miR-465a-5p, mmu-miR-297b-5p, mmu-miR-291b-3p, mmu-let-7a-5p, mmu-miR-181b-5p, mmu-miR-19b-3p, mmu-miR-148a-3p, mmu-miR-1968-5p, mmu-miR-5125, mmu-miR-208b-3p, mmu-miR-3095-5p, mmu-miR-3473b, mmu-miR-466e-3p, mmu-miR-582-5p, mmu-miR-1897-5p, mmu-miR-540-3p, mmu-miR-292a-3p, mmu-miR-466j, mmu-miR-466h-3p, mmu-miR-200c-3p, mmu-miR-335-5p,
mmu-miR-290a-5p, mmu-miR-219a-5p, mmu-miR-205-5p, mmu-miR-16-5p, mmu-miR-10a-5p, mmu-miR-669i, mmu-miR-3471, mmu-miR-693-5p, mmu-miR-296-3p, mmu-miR-1943-5p, mmu-miR-295-3p, mmu-miR-369-3p, mmu-miR-380-3p, mmu-miR-181a-5p, mmu-miR-223-3p, mmu-miR-181c-3p, mmu-miR-881-3p, mmu-miR-679-5p, mmu-miR-7a-1-3p, mmu-miR-29b-3p, mmu-miR-29a-3p, mmu-miR-222-3p, mmu-miR-539-5p, mmu-miR-301b-3p, mmu-miR-326-3p,
mmu-miR-32-5p, mmu-miR-450b-3p, mmu-miR-1b-3p, mmu-miR-3102-3p, mmu-miR-1898, mmu-miR-1912-3p, mmu-miR-665-3p, mmu-miR-297b-3p, mmu-miR-1958, mmu-miR-2183, mmu-miR-338-5p, mmu-miR-150-5p, mmu-miR-467e-5p, mmu-miR-107-3p, mmu-miR-146a-3p, mmu-miR-126a-3p, mmu-miR-468-3p, mmu-miR-30d-5p, mmu-miR-297c-5p, mmu-miR-3087-3p, mmu-miR-151-5p, mmu-miR-466a-5p, mmu-miR-15b-5p, mmu-miR-876-5p, mmu-miR-323-3p,
mmu-miR-3105-3p, mmu-miR-1941-3p, mmu-miR-142a-3p, mmu-miR-374b-5p, mmu-miR-142a-5p, mmu-miR-337-3p, mmu-miR-5114, mmu-miR-3090-5p, mmu-miR-143-5p, mmu-miR-542-3p, mmu-miR-3110-5p, mmu-miR-129-2-3p, mmu-miR-3078-5p, mmu-miR-155-3p, mmu-miR-21a-5p, mmu-miR-20a-5p, mmu-miR-153-3p, mmu-miR-466f-3p, mmu-let-7f-5p, mmu-miR-696, mmu-miR-374c-5p, mmu-miR-465c-5p, mmu-miR-875-5p, mmu-miR-717, mmu-miR-410-5p,
mmu-miR-1904, mmu-miR-497b, mmu-miR-208a-3p, mmu-miR-106a-5p, mmu-miR-3966, mmu-miR-26a-5p, mmu-miR-2136, mmu-miR-1192, mmu-miR-3470a, mmu-miR-291a-3p, mmu-miR-3068-5p, mmu-miR-138-5p, mmu-miR-23a-5p, mmu-miR-466d-3p, mmu-miR-19a-3p, mmu-miR-759, mmu-miR-673-5p, mmu-miR-5120, mmu-miR-5110, mmu-miR-140-5p, mmu-miR-494-3p, mmu-miR-511-3p, mmu-miR-195a-5p, mmu-miR-146b-5p, mmu-miR-467f,
mmu-miR-466i-3p, mmu-miR-29b-1-5p, mmu-miR-669j, mmu-miR-344f-5p, mmu-miR-5135, mmu-miR-135a-2-3p, mmu-let-7g-5p, mmu-miR-653-5p, mmu-miR-132-3p, mmu-miR-1927, mmu-miR-669k-3p, mmu-miR-466l-3p, mmu-miR-677-5p, mmu-miR-3097-3p, mmu-miR-3104-5p, mmu-miR-328-3p, mmu-miR-345-3p, mmu-miR-1933-5p, mmu-miR-367-3p, mmu-miR-674-5p, mmu-miR-302d-3p, mmu-miR-290a-3p, mmu-let-7b-5p, mmu-miR-875-3p, mmu-miR-3089-5p,
mmu-miR-669b-5p, mmu-miR-1198-5p, mmu-miR-217-5p, mmu-miR-466d-5p, mmu-miR-294-3p, mmu-miR-186-5p, mmu-miR-433-3p, mmu-miR-1190, mmu-miR-381-3p, mmu-miR-200a-3p, mmu-miR-3079-5p, mmu-miR-9-5p, mmu-miR-201-5p, mmu-miR-130a-3p, mmu-miR-155-5p, mmu-miR-376c-3p, mmu-miR-466n-3p, mmu-miR-1a-3p, mmu-miR-669h-3p, mmu-miR-24-3p, mmu-miR-152-3p, mmu-miR-17-5p, mmu-miR-342-3p, mmu-miR-365-3p, mmu-miR-431-5p,
mmu-miR-216a-5p, mmu-miR-1843b-5p, mmu-miR-18a-5p, mmu-miR-297a-5p, mmu-miR-98-5p, mmu-miR-1929-5p, mmu-miR-125a-5p, mmu-miR-339-5p, mmu-miR-467h, mmu-miR-133a-3p, mmu-miR-212-3p, mmu-miR-491-5p, mmu-miR-196b-5p, mmu-miR-210-3p, mmu-miR-185-5p, mmu-miR-34a-3p, mmu-miR-1b-5p, mmu-miR-30b-5p, mmu-miR-1194, mmu-miR-125b-1-3p, mmu-miR-124-3p, mmu-miR-298-5p, mmu-miR-466i-5p, mmu-miR-1187, mmu-miR-183-5p,
mmu-miR-499-5p, mmu-miR-190a-5p, mmu-miR-463-3p, mmu-miR-18b-5p, mmu-miR-882, mmu-miR-465b-5p, mmu-miR-466p-5p, mmu-miR-5119, mmu-miR-5098, mmu-miR-680, mmu-miR-466m-5p, mmu-miR-99b-5p, mmu-miR-96-5p, mmu-miR-3065-5p, mmu-miR-5127, mmu-let-7i-5p, mmu-miR-129-1-3p, mmu-miR-203-5p, mmu-miR-500-3p
